microRNA set: PRRT3-AS1
Species: Homo sapiens
Database: miEAA, NPInter mature

microRNAs (1):
- hsa-miR-106a-3p
